sno(s)RNA-containing ribonucleoprotein complex
Candida albicans SC5314, Gene Ontology annotations

A ribonucleoprotein complex that contains an RNA molecule of the snoRNA family and associated proteins. Many are involved in a step of processing of rRNA molecules: cleavage, 2'-O-methylation, or pseudouridylation, but other RNA types can be targets as well. The majority fall into one of two classes, box C/D type or box H/ACA type, which are conserved across eukaryotes and archaea. Other members include the telomerase RNA and the ribonuclease MRP RNA.

Identifier: GO:0005732
Parent terms: is a ribonucleoprotein complex
Child terms with annotated genes: ribonuclease MRP complex (6); box H/ACA RNP complex (34); box C/D RNP complex (27)
Aspect: cellular component
Evidence codes: IBA biological aspect of ancestor; IEA electronic annotation; IGI genetic interaction

Genes annotated directly (4):
- SMX4 (U4/U6-U5 snRNP complex subunit): part of, IGI with SGD:S000006434 PMID:20949076
- LSM6 (U4/U6-U5 snRNP complex subunit): part of, IBA
- MPP10 (rRNA-processing protein): part of, IEA
- CAALFM_CR04110WA (RNA-binding snoRNP assembly protein): part of, IEA; IBA

Further genes annotated to more specific terms (67):
- C1_01720C_A
- C1_06300W_A
- C1_06310W_A
- C1_06490C_A
- C1_06830W_A
- C1_07320W_A
- C1_07450W_A
- C1_07940W_A
- C1_08960W_A
- C1_08970W_A
- C1_09560C_A
- C1_10130W_A
- C1_10590W_A
- C1_11780W_A
- C1_12990W_A
- C1_13000W_A
- C1_13040C_A
- C1_13500C_A
- C2_02080W_A
- C2_03580W_A
- C2_04610C_A
- C2_05420C_A
- C2_05600W_A
- C2_05880W_A
- C2_06410W_A
- C2_06560W_A
- C2_09540W_A
- C3_05820W_A
- C4_01580C_A
- C4_01590C_A
- C4_01600C_A
- C4_01610C_A
- C4_01620C_A
- C4_06520W_A
- C5_01030W_A
- C5_01150C_A
- C5_01160C_A
- C5_02850W_A
- C5_03450W_A
- C6_01540C_A
- C7_00540W_A
- C7_02190W_A
- CAALFM_C110620WA (pseudouridine synthase)
- CAALFM_C112480WA (uncharacterized protein)
- CAALFM_C400740WA (ribonuclease P/MRP protein subunit)
- CAALFM_CR03200CA (ribonuclease P/MRP protein subunit)
- CR_00450C_A
- CR_02470W_A
- CR_02660C_A
- CR_05350W_A
- CR_05470C_A
- CR_06200C_A
- CR_06210C_A
- CR_06600C_A
- CR_06630W_A
- CR_10460W_A
- GAR1 (H/ACA snoRNP pseudouridylase subunit)
- NHP2 (snoRNA-binding protein)
- NOP1 (rRNA methyltransferase)
- NOP10 (snoRNP complex protein)
- NOP5 (RNA-processing protein)
- POP3 (Pop3p)
- POP4 (RNase P/RNase MRP complex subunit)
- RMP1 (Rmp1p)
- SIK1 (snoRNP complex protein)
- SNR52 (ncRNA)
- SNU13
